# AKT1 human kinase ARCHS4 coexpression

Organism: Homo sapiens
Source: Enrichr library ARCHS4 Kinases Coexp
Set type: genes whose expression correlates most with the named gene across public RNA-seq samples
Resource: http://amp.pharm.mssm.edu/archs4

Genes (299):
ABL1, ACIN1, ACTN4, ADAM15, AGPAT3, AKT1S1, ANAPC2, ANKRD52, AP1B1, AP1S1, APH1A, ARFGAP1, ARHGDIA, ARHGEF2, ATN1, ATP13A1, ATXN2L, ATXN7L3, AXIN1, BAG6, BCAR1, BCL9L, BLTP2, BTBD2, CABIN1,
CALR, CANT1, CAPN1, CAPN15, CAPNS1, CARM1, CCAR2, CCDC85C, CDC37, CDC42BPB, CENPB, CEP170B, CERS2, CHD3, CIC, CIZ1, CLCN7, CLPTM1, CLUH, CNOT12, CNOT3, CORO1B, CPSF1, CPSF7, CSNK1D,
CSNK1G2, CTDSP1, DAZAP1, DCAF15, DHX38, DLST, DNAJC5, DNM2, DUS1L, DVL1, DVL3, EDC4, EEF1D, EEF2, EIF3B, EIF4G1, EIF4H, EML3, EPHB4, ERF, ERGIC1, EXOC7, FAM168B, FASN, FBRS,
FBRSL1, FBXL19, FBXW5, FGFRL1, FLII, FLNA, FZR1, G6PD, GAA, GAK, GANAB, GATAD2A, GBF1, GCN1, GIPC1, GJD3, GLYR1, GNAI2, GNB1, GRINA, GRK2, GTF3C1, HDGF, HDLBP, HIRA,
HNRNPL, HNRNPUL1, HNRNPUL2-BSCL2, HSPB1, IMPDH1, INF2, INO80E, INPPL1, INTS1, IRAK1, IRF2BP1, ISY1-RAB43, ITPR3, KDM5C, KHNYN, KHSRP, KLF16, KMT2B, KMT2D, LASP1, LDB1, LEMD2, LENG8, LMF2, LMNB2,
LRFN4, LRP10, LRRC45, LSM14B, LZTS2, MAML1, MAP2K2, MAP3K11, MAP7D1, MAPKAPK2, MAZ, MBTPS1, MCM3AP, MGAT4B, MINK1, MOGS, MPRIP, MTA1, MTA2, MXD4, MYH9, MYO1C, MYO9B, NACC1, NBEAL2,
NCOR2, NDOR1, NDST1, NELFB, NEURL4, NFE2L1, NIBAN2, NOMO1, NOMO2, NOP9, NUCB1, NUMA1, OGFR, OS9, P4HB, PACS1, PBX2, PCNX3, PES1, PFKL, PGAP6, PIEZO1, PKD1P1, PKM, PKN1,
PLCB3, PLCG1, PLXNA1, PLXNB2, PNPLA6, POLG, POM121, PPP1R12C, PPP1R9B, PPP6R1, PREX1, PRKACA, PRKCSH, PRPF19, PRR12, PRRC2A, PRRC2B, PSMD3, PTBP1, PTPA, PTPN23, PXN, RAB1B, RAB35, RAB5C,
RABL6, RAD23B, RAI1, RARA, RAVER1, RECQL4, REPIN1, REXO1, RGL2, RHOT2, RNF40, RP11-958N24.1, RPS6KA4, RUSF1, RXRA, SACK1H, SART1, SBF1, SBNO2, SCAF1, SCRIB, SCYL1, SDF4, SEC16A, SEC61A1,
SELENON, SENP3, SEPTIN9, SF1, SH3BP5L, SH3GLB2, SIN3B, SKI, SLC27A4, SLC2A4RG, SLC38A10, SLC39A7, SLC4A2, SMARCD2, SMG5, SND1, SNRNP70, SREBF1, SREBF2, SRF, SRRM2, SRRT, SSH3, STK11, STRN4,
SULF2, SUPT6H, SYMPK, SZRD1, TAF1C, TAOK2, TBC1D9B, TEX261, TFE3, TLN1, TMEM250, TMEM259, TMEM63B, TNRC18, TPD52L2, TRAF7, TRAPPC10, TRIM28, TRRAP, TSPAN17, TYK2, U2AF2, UBA1, UBE2M, UBE2Z,
UBTF, ULK1, UPF1, USF2, USP19, USP5, VARS1, WDR1, WDTC1, WIZ, XAB2, YKT6, ZBTB7B, ZC3H7B, ZDHHC5, ZDHHC7, ZDHHC8, ZMIZ2, ZNF316, ZNF512B, ZNF598, ZNF768, ZNF865, ZSWIM8
